microRNA set: GO0051354 negative regulation of oxidoreductase activity
Species: Homo sapiens
Database: miEAA, miRWalk GO mature

microRNAs (11):
- hsa-miR-98-5p
- hsa-miR-744-5p
- hsa-let-7b-5p
- hsa-miR-26b-5p
- hsa-miR-433-3p
- hsa-miR-100-5p
- hsa-miR-181a-5p
- hsa-miR-335-5p
- hsa-miR-671-5p
- hsa-miR-93-3p
- hsa-miR-301b-3p
